Phenotype: Cortical subperiosteal resorption of humeral metaphyses
Species: Homo sapiens
Database: Human Phenotype Ontology gene annotations
Identifier: HP:0003909
Parent terms: is a Abnormal humeral metaphysis morphology

Genes with this phenotype in their diseases (2):
- GNAS (GNAS complex locus): Pseudohypoparathyroidism type 1B (ORPHA:94089, occasional)
- STX16 (syntaxin 16): Pseudohypoparathyroidism type 1B (ORPHA:94089, occasional)
